ammonium import across plasma membrane
Mus musculus, Gene Ontology annotations

The directed movement of an ammonium ion from outside of a cell, across the plasma membrane and into the cytosol.

Identifier: GO:0140157
Parent terms: is a ammonium transmembrane transport; is a inorganic cation import across plasma membrane
Aspect: biological process
Evidence codes: IDA direct assay; IEA electronic annotation; ISO sequence orthology

Genes annotated directly (1):
- Aqp8 (aquaporin 8): involved in, IDA PMID:16624991; ISO; IEA
